SIGLEC5 (Homo sapiens): relations recorded in curated interaction databases

SIGLEC5 interacts with GPN3 (IntAct/BioGRID) [PMID 28514442]; INTS4 (IntAct/BioGRID) [PMID 28514442]; KLHL8 (IntAct/BioGRID) [PMID 28514442, 33961781]; LEP (IntAct) [PMID 10428856]; LGALS3BP (BioGRID) [PMID 25320078]; METTL13 (IntAct/BioGRID) [PMID 28514442, 33961781]; NAPB (IntAct/BioGRID) [PMID 32296183]; PHOSPHO2 (IntAct/BioGRID) [PMID 28514442, 33961781]; PTPN11 (IntAct/BioGRID) [PMID 28514442, 33961781]; RIGI (BioGRID) [PMID 32513696]; SLC7A8 (IntAct/BioGRID) [PMID 32296183]; TLR1 (IntAct) [PMID 25187624]; TLR10 (IntAct) [PMID 25187624]; TLR2 (IntAct) [PMID 25187624]; TLR3 (IntAct) [PMID 25187624]; TLR4 (IntAct) [PMID 25187624]; TLR5 (IntAct) [PMID 25187624]; TLR6 (IntAct) [PMID 25187624]; TLR7 (IntAct) [PMID 25187624]; TLR8 (IntAct) [PMID 25187624]; TLR9 (IntAct) [PMID 25187624]; TRIP10 (IntAct/BioGRID) [PMID 28514442, 33961781]; TRIP13 (IntAct/BioGRID/HPRD) [PMID 16189514, 25416956]; UFSP2 (IntAct/BioGRID) [PMID 28514442]; VAC14 (IntAct/BioGRID) [PMID 25416956, 32296183].